ELP6 (Homo sapiens): relations recorded in MSigDB transcription factor motif sets

ELP6 has its expression controlled by NRF1; PCBP1; TFAP4.